BRD-K92856060
Homo sapiens, Probes & Drugs

Targets (7):
- MAPT (microtubule associated protein tau): biochemical pActivity 4.75
- GAA (alpha glucosidase): biochemical pActivity 5.0
- ALDH1A1 (aldehyde dehydrogenase 1 family member A1): biochemical pActivity 5.15
- HTT (huntingtin): biochemical pActivity 5.2
- MITF (melanocyte inducing transcription factor): cellular pActivity 4.77
- PKM (pyruvate kinase M1/2): biochemical pActivity 5.05
- RORC (RAR related orphan receptor C): biochemical pActivity 4.45
